Organism: Candida albicans SC5314
Source: Candida Genome Database phenotype annotations

Genes whose perturbation gives this phenotype (1):
- HMA1: null, homozygous diploid, classical genetics PMID:38587411

Phenotype: resistance to chemicals: decreased (cicloheximide)
Parent terms: is a resistance to chemicals: decreased
